nitric-oxide synthase regulator activity
Canis lupus familiaris, Gene Ontology annotations

Binds to and modulates the activity of nitric oxide synthase.

Identifier: GO:0030235
Synonyms: nitric oxide synthase regulator activity
Parent terms: is a enzyme regulator activity
Child terms with annotated genes: nitric-oxide synthase inhibitor activity (3)
Aspect: molecular function
Evidence codes: IEA electronic annotation

Genes annotated directly (1):
- HSP90AA1 (heat shock protein 90 alpha family class A member 1): enables, IEA

Further genes annotated to more specific terms (3):
ATP2B4, CAV1, DDAH1
